chitin deposition: increased
Nakaseomyces glabratus CBS 138, Candida Genome Database phenotype annotations

The pattern of chitin deposition in the cell wall.

Genes whose perturbation gives this phenotype (2):
- KRE5 (Kre5p): repressible, haploid, classical genetics, under repressive conditions PMID:27548283
- OCH1 (initiation-specific alpha-1,6-mannosyltransferase): repressible, haploid, classical genetics, repressing conditions (+doxycyclin) PMID:33364531
